Organism: Homo sapiens
Source: Rat Genome Database Pathway Ontology annotations
Evidence codes: IDA direct assay; ISO sequence orthology

Genes annotated directly (2):
- ABCC8 (ATP binding cassette subfamily C member 8): ISO PMID:18025464
- SOD3 (superoxide dismutase 3): IDA PMID:12830380

Further genes annotated to more specific terms (110):
ADIPOQ, AKR1B1, AKT2, ALOX15, BHLHA15, CACNA1A, CACNA1B, CACNA1C, CACNA1D, CACNA1E, CACNA1G, CD28, CD80, CD86, CPE, FAS, FASLG, FOXA2, FOXA3, GAD1, GAD2, GCK, GZMB, HES1, HHEX,
HK1, HK2, HK3, HKDC1, HLA-A, HLA-B, HLA-C, HLA-DMA, HLA-DMB, HLA-DOA, HLA-DOB, HLA-DPA1, HLA-DPB1, HLA-DQA1, HLA-DQA2, HLA-DQB1, HLA-DRA, HLA-DRB1, HLA-DRB3, HLA-DRB4, HLA-DRB5, HLA-E, HLA-F, HLA-G, HNF1A,
HNF1B, HNF4A, HNF4G, HSPD1, IAPP, ICA1, IFNG, IKBKB, IL12A, IL12B, IL1A, IL1B, IL2, INS, INSR, IRS1, IRS2, IRS4, KCNJ11, LTA, MAFA, MAPK1, MAPK10, MAPK3, MAPK8,
MAPK9, MNX1, MTOR, NEUROD1, NEUROG3, NKX2-2, NKX6-1, NR5A2, ONECUT1, PAX4, PAX6, PDX1, PIK3CA, PIK3CB, PIK3CD, PIK3CG, PIK3R1, PIK3R2, PIK3R3, PIK3R5, PKLR, PRF1, PRKCD, PRKCE, PRKCZ,
PTPRN, PTPRN2, SLC2A2, SLC2A4, SOCS1, SOCS2, SOCS3, SOCS4, SPP1, TNF

Pathway: diabetes mellitus pathway
A range of conditions with various manifestations associated with disruptions of several pathways, primarily those revolving around glucose homeostasis and insulin signaling. Organs and tissues affected include the kidney, eye, cardiovascular system and nerve tissue.
Identifier: PW:0000176
Synonyms: diabetes pathway
Parent terms: is a endocrine system disease pathway; is a glucose metabolism disease pathway
Child terms with annotated genes: type 2 diabetes mellitus pathway (48); type 1 diabetes mellitus pathway (44); maturity-onset diabetes of the young pathway (25); diabetes complication pathway (2)
